Organism: Mus musculus
Source: Gene Ontology annotations
Aspect: cellular component
Evidence codes: IBA biological aspect of ancestor; IC inferred by curator; IEA electronic annotation; ISO sequence orthology

Genes annotated directly (5):
- Eme2 (essential meiotic structure-specific endonuclease subunit 2): part of, IEA; IBA
- Rad51c (RAD51 paralog C): part of, IC PMID:17312021
- Slx4 (SLX4 structure-specific endonuclease subunit): colocalizes with, IEA; ISO
- Eme1 (essential meiotic structure-specific endonuclease 1): part of, IEA; IBA; ISO
- Mus81 (MUS81 structure-specific endonuclease subunit): part of, IBA; IEA; ISO

GO term: Holliday junction resolvase complex
An endodeoxyribonuclease complex that resolves the 4-way DNA intermediates of a Holliday junction into two separate duplex DNA molecules. Can be branch-migration associated.
Identifier: GO:0048476
Synonyms: resolvasome
Parent terms: is a endodeoxyribonuclease complex
